Transcription factor: Ebf3 (early B cell factor 3)
Species: Mus musculus
Database: DoRothEA, low-confidence levels D and E
Confidence scale: A (highest, curated) to E (lowest, predicted from motifs or co-expression)

Confidence E, positive mode of regulation (388):
Rgma Mrgprf Inmt Tek Clec14a Prima1 Epha3 Nav3 Agtr1a Tsks Zfp423 Scara5 Fer Tmem47 Slit3 Adam33 Fibin Cfd Cd34 Vegfd Armc2 Kdr Ramp2 Ecscr Foxc2
Pear1 Cnrip1 Rundc3b Rxrg Elmo1 Igfbp6 Pls3 Pnma8b C130074G19Rik Gfra1 Rergl Angptl7 Clic5 Itih5 Cdc42bpa Prelp Grip2 Nfia Col5a3 Hrc Hip1 Tspan7 Lhx6 Dach1 Fli1
Zbtb46 Adgrf5 Lca5 Afap1l1 Hoxb7 Boc Heg1 Gucy1a2 Hey2 Cp Entpd3 Sash1 Myct1 Pde2a Kcnab1 Myrip Cep68 Cavin2 Ushbp1 Nova1 Vim Sptbn1 Nr3c1 Cpne2 Klhl23
Rnf125 Slitrk2 Runx1t1 Wtip Slc1a7 Gimap5 Syt15 Robo4 Pdgfrb Dcn Nfib Map7d3 Glt8d2 Tbx3 Thyn1 Avpr1a Mtss1 Ebf1 Kctd12 Zfpm2 Hid1 Mmrn2 Agmo Epb41l2 Frmd3
Pgm5 Vit Arhgef25 Serpinf1 Hmgcll1 Ccdc178 Jcad Bmx Cfi Tns2 Cadm3 Vegfc Tie1 Adamts5 Tal1 Ccm2l Map3k12 Cyp4a32 Scube2 Apol10b Arhgap20 Cdcp1 Cdkn1a Angpt4 Grik3
Tmem273 Abca6 Plppr4 Stum Sox13 Tnnt3 Reck Slco1c1 Jam2 Plcg2 Cep126 Dock9 Nmnat2 Dclk1 Myom1 Ankrd29 Myl3 Zfhx4 Foxc1 Flrt2 Il33 Npr2 Kl Thsd1 Ccdc85a
Dpt Gdf6 Prkar2b F8 Mmp16 Mug2 Fabp4 Gpr146 Smtnl2 Nr1h3 Lvrn Rgs6 Plxnd1 Pecam1 Prph Tmem255a Rftn2 Abca8b Gucy1a1 Ptch2 Cep170 Lhfp Sox17 Omd Ncald
Atp1a2 Lrrc8c Fry Arhgap31 Npy1r Hlx Meox2 Slc6a1 Rimklb Apod Aqp1 Tcf4 Olfml2a Col25a1 Cables1 Cyp4a10 Ldb2 Hspa12b Atp1b2 Cilp Clec4f Mmp28 Dnm1 Ptprb Ebf2
Cav1 Add2 Cygb Kbtbd11 Purg Naalad2 Apol9b Nt5e Nox4 Egfl7 Gpm6b Vstm4 Scn9a Hvcn1 Hey1 Hmcn2 Npr1 Palmd Rasgrf2 Mfap4 Flt4 Pdgfb Aqp7 Cnksr2 Pmp22
Gimap3 Zfp704 Nuak1 Prcd Klf2 Agtr1b Zfp366 Ehbp1 Plscr4 Czib Btnl9 Zeb2 Fat4 Klf8 Igf2 Itgb1bp1 Ccdc68 Matn3 Fam162b Itm2a Dgke Emcn Nr2f2 Ecrg4 Lifr
Cntnap3 Ntrk2 Cachd1 Cysltr1 Ano2 Gja5 Ehd2 Cdo1 Plcl1 9130008F23Rik Gdf10 Meox1 She Slc17a7 Emx2 Lepr Vwf Itgb4 Cntfr Apol11b Tgfbr2 Mgp Mitf Lgi4 Gng2
Zfp521 Svbp Fbxl7 Sdc4 Gng11 Lrig3 Kif17 Nmur1 Adamts10 Dipk1b Dpy19l2 Olfm1 Katnal1 Nostrin Fzd4 Tspan18 Kitl Bmp5 Avpr2 Npy5r Pcdh19 Nrn1 Hdgf Fmo2 Larp6
Cped1 Hnmt Lyst Klhl33 Cdh5 Sema3g Arhgef6 Rapgef3 Adh1 Abca9 Hspb2 Cxcl14 Fam13c Erg Cyyr1 Foxn2 C1qtnf7 Fgd5 Cyp4a30b Tmem150c Dipk2b Iffo1 Gas1 Ddr2 Arhgap29
Prex2 Neurl1b Tacr1 Shox2 Pcolce2 Dock11 Sncg Clec3b Apol9a Ecm2 Rdx Tmod2 Angpt1 Slc35g2 Ablim3 Lyl1 Cd300lg Cpxm2 Aox1 Sack1g Gipc3 Cpeb1 Kcnb1 Eepd1 Shank3
Nova2 Dnm3 Nrros Gpr26 Tnrc6c Cldn11 Kcnmb3 Zfp280d Chrdl1 Mug1 Gnai1 Ngf Tmem44 Stxbp6 Tmc7 Mef2c Aspa Fbln2 Gab3 Asap1 Podn Rbm24 C6 Apol11a Gimap1
Tm6sf1 Clstn2 Cyp4a31 Plcxd3 Lmx1b Fgf7 Vgll3 Tbx18 Apol10a Adcy4 Vwce Klhl14 Fign
